tumor necrosis factor-mediated signaling pathway
Gallus gallus, Gene Ontology annotations

The series of molecular signals initiated by tumor necrosis factor binding to its receptor on the surface of a cell, and ending with the regulation of a downstream cellular process, e.g. transcription.

Identifier: GO:0033209
Synonyms: tumor necrosis factor-mediated signalling pathway
Parent terms: is a cytokine-mediated signaling pathway; part of cellular response to tumor necrosis factor
Aspect: biological process
Evidence codes: IBA biological aspect of ancestor; IEA electronic annotation

Genes annotated directly (4):
- CHUK (component of inhibitor of nuclear factor kappa B kinase complex): involved in, IBA
- CWF19L1 (CWF19-like 1, cell cycle control (S. pombe)): involved in, IBA
- TRAF1 (TNF receptor associated factor 1): involved in, IBA
- TRAF2 (TNF receptor associated factor 2): involved in, IEA; IBA

Genes annotated directly: involved in, IBA; IEA (4):
- NSMAF (neutral sphingomyelinase activation associated factor)
- TNFRSF11A (TNF receptor superfamily member 11a)
- A0A8V0YXK2
- COMMD7 (COMM domain containing 7)

Genes annotated directly: involved in, IEA (19):
A0A8V0YNK0, ACTN4, DAB2IP, EDA2R, FAS, ILK, JAK2, NFKB1, PTK2B, STAT1, TNFRSF13C, TNFRSF18, TNFRSF1B, TNFRSF4, TNFSF11, TRADD, TRAF3, TRAF5, TRAF6
